cytidine to uridine editing
Rattus norvegicus, Gene Ontology annotations

The conversion of a cytosine residue to uridine in an RNA molecule by deamination.

Identifier: GO:0016554
Parent terms: is a base conversion or substitution editing
Aspect: biological process
Evidence codes: IBA biological aspect of ancestor; IDA direct assay; IEA electronic annotation; IMP mutant phenotype; ISO sequence orthology; TAS traceable author statement

Genes annotated directly (6):
- A1cf (APOBEC1 complementation factor): acts upstream of or within, ISO | involved in, IMP PMID:10669759; TAS PMID:12896982; IEA; ISO
- Rbm47 (RNA binding motif protein 47): acts upstream of or within, ISO | involved in, IEA; ISO
- Apobec1 (apolipoprotein B mRNA editing enzyme catalytic subunit 1): acts upstream of or within, ISO | involved in, IDA PMID:12020819; IBA; IEA; ISO
- Aicda (activation-induced cytidine deaminase): involved in, IBA
- Apobec3 (apolipoprotein B mRNA editing enzyme catalytic subunit 3): involved in, IBA
- Apobec2 (apolipoprotein B mRNA editing enzyme catalytic subunit 2): acts upstream of or within, ISO | involved in, IEA
